meiotic chromosome condensation
Homo sapiens, miEAA, miRPathDB GO Biological process mature

microRNAs (2):
- hsa-miR-192-5p
- hsa-miR-215-5p
